Organism: Mus musculus
Source: Gene Ontology annotations
Aspect: molecular function
Evidence codes: IBA biological aspect of ancestor; IDA direct assay; IEA electronic annotation; ISO sequence orthology; ISS sequence or structural similarity

Genes annotated directly (5):
- Inpp4a (inositol polyphosphate-4-phosphatase, type I): enables, IBA
- Inpp4b (inositol polyphosphate-4-phosphatase, type II): enables, IDA PMID:21982707; IBA
- Inpp5d (inositol polyphosphate-5-phosphatase D): enables, IDA PMID:8890215
- Inpp5e (inositol polyphosphate-5-phosphatase E): enables, IEA
- Inpp5k (inositol polyphosphate 5-phosphatase K): enables, ISS; IEA; ISO

Further genes annotated to more specific terms (9):
Fig4, Inpp5j, Inppl1, Ocrl, Pten, Ptprq, Synj1, Synj2, Tpte

GO term: phosphatidylinositol trisphosphate phosphatase activity
Catalysis of the reaction: phosphatidylinositol trisphosphate + H2O = phosphatidylinositol bisphosphate + phosphate.
Identifier: GO:0034594
Parent terms: is a phosphatidylinositol phosphate phosphatase activity
Child terms with annotated genes: phosphatidylinositol-3,4,5-trisphosphate 3-phosphatase activity (4); phosphatidylinositol-3,4,5-trisphosphate 5-phosphatase activity (10)
